PD181384
Homo sapiens, Probes & Drugs

Targets (16):
- GABRA1 (gamma-aminobutyric acid type A receptor subunit alpha1): biochemical pActivity 6.36
- GABRA2 (gamma-aminobutyric acid type A receptor subunit alpha2): biochemical pActivity 6.36
- GABRA3 (gamma-aminobutyric acid type A receptor subunit alpha3): biochemical pActivity 6.36
- GABRA4 (gamma-aminobutyric acid type A receptor subunit alpha4): biochemical pActivity 6.36
- GABRA5 (gamma-aminobutyric acid type A receptor subunit alpha5): biochemical pActivity 6.36
- GABRA6 (gamma-aminobutyric acid type A receptor subunit alpha6): biochemical pActivity 6.36
- GABRB1 (gamma-aminobutyric acid type A receptor subunit beta1): biochemical pActivity 6.36
- GABRB2 (gamma-aminobutyric acid type A receptor subunit beta2): biochemical pActivity 6.36
- GABRB3 (gamma-aminobutyric acid type A receptor subunit beta3): biochemical pActivity 6.36
- GABRD (gamma-aminobutyric acid type A receptor subunit delta): biochemical pActivity 6.36
- GABRE (gamma-aminobutyric acid type A receptor subunit epsilon): biochemical pActivity 6.36
- GABRG1 (gamma-aminobutyric acid type A receptor subunit gamma1): biochemical pActivity 6.36
- GABRG2 (gamma-aminobutyric acid type A receptor subunit gamma2): biochemical pActivity 6.36
- GABRG3 (gamma-aminobutyric acid type A receptor subunit gamma3): biochemical pActivity 6.36
- GABRP (gamma-aminobutyric acid type A receptor subunit pi): biochemical pActivity 6.36
- GABRQ (gamma-aminobutyric acid type A receptor subunit theta): biochemical pActivity 6.36
